# carboxylic ester hydrolase activity (GO:0052689)

Organism: Caenorhabditis elegans
Source: WormEnrichr library GO Molecular Function 2018
Set type: genes annotated to a Gene Ontology molecular function

Genes (35):
- cest-1.1 (Carboxylic ester hydrolase)
- cest-1.2 (Carboxylic ester hydrolase)
- Y57G11C.3 (Putative 6-phosphogluconolactonase)
- cest-17 (Carboxylic ester hydrolase)
- cest-2.3 (Carboxylesterase type B domain-containing protein)
- ges-1 (Gut esterase 1)
- cest-12 (Carboxylesterase type B domain-containing protein)
- nte-2 (Putative patatin-like phospholipase domain-containing protein M110.7)
- lid-1 (AB hydrolase-1 domain-containing protein;Abhydrolase domain-containing protein lid-1)
- cest-24 (Carboxylic ester hydrolase)
- cest-13 (Carboxylic ester hydrolase)
- ipla-1 (Intracellular phospholipase A1)
- cest-2.1 (Carboxylesterase type B domain-containing protein)
- pqn-68 (D-aminoacyl-tRNA deacylase)
- abhd-5.1 (Abhydrolase domain-containing protein abhd-5.1)
- nte-1 (Patatin-like phospholipase domain-containing protein ZK370.4)
- paf-1 (1-alkyl-2-acetylglycerophosphocholine esterase)
- abhd-5.2 (Abhydrolase domain-containing protein abhd-5.2)
- lipl-4 (Lipase lipl-4)
- F35H12.5 (uncharacterized protein)
- B0464.9 (putative protein phosphatase methylesterase 1)
- abhd-3.2 (AB hydrolase-1 domain-containing protein;Protein abhd-3.2)
- ath-1 (palmitoyl-protein hydrolase)
- B0524.2 (PNPLA domain-containing protein)
- cest-15 (pseudo)
- cest-19 (Carboxylesterase type B domain-containing protein)
- atgl-1 (PNPLA domain-containing protein;Patatin-like phospholipase domain-containing protein atgl-1)
- abhd-3.1 (AB hydrolase-1 domain-containing protein)
- pgap-1 (GPI inositol-deacylase)
- paf-2 (Platelet-activating factor acetylhydrolase homolog 2)
- D1054.1 (PNPLA domain-containing protein)
- cest-16 (Carboxylesterase type B domain-containing protein)
- cest-2.2 (Carboxylesterase type B domain-containing protein)
- cest-26 (Carboxylic ester hydrolase)
- C31H5.1 (AB hydrolase-1 domain-containing protein)
